# p2x1

Organism: Homo sapiens
Source: Harmonizome dataset GeneRIF Biological Term Annotations
Set type: biological term
Association: gene-biological term associations from literature-supported statements describing functions of genes
Measurement: association by literature curation

Genes (12):
NR4A1, P2RX1, P2RX2, P2RX3, P2RX4, P2RX7, P2RY1, P2RY12, P2RY2, PANX1, SP1, SP3
